sinus
Homo sapiens, Harmonizome dataset GeneRIF Biological Term Annotations

Set type: biological term
Association: gene-biological term associations from literature-supported statements describing functions of genes
Measurement: association by literature curation

Genes (80):
- HSD11B1 (hydroxysteroid 11-beta dehydrogenase 1)
- C5 (complement C5)
- NOS3 (nitric oxide synthase 3)
- PROCR (protein C receptor)
- CTTN (cortactin)
- FHIT (fragile histidine triad diadenosine triphosphatase)
- BIRC5 (baculoviral IAP repeat containing 5)
- PIK3CA (phosphatidylinositol-4,5-bisphosphate 3-kinase catalytic subunit alpha)
- MUC2 (mucin 2, oligomeric mucus/gel-forming)
- ITLN1 (intelectin 1)
- DEFB4A (defensin beta 4A)
- HCN4 (hyperpolarization activated cyclic nucleotide gated potassium channel 4)
- CCL17 (C-C motif chemokine ligand 17)
- GJA5 (gap junction protein alpha 5)
- PDGFRA (platelet derived growth factor receptor alpha)
- TP73 (tumor protein p73)
- ENG (endoglin)
- CAMP (cathelicidin antimicrobial peptide)
- SLC6A4 (solute carrier family 6 member 4)
- IL6 (interleukin 6)
- TNFRSF11B (TNF receptor superfamily member 11b)
- PTGS2 (prostaglandin-endoperoxide synthase 2)
- ANK2 (ankyrin 2)
- NOS2 (nitric oxide synthase 2)
- SLC8A1 (solute carrier family 8 member A1)
- TBX3 (T-box transcription factor 3)
- MUC8 (mucin 8)
- CTNNB1 (catenin beta 1)
- MMP8 (matrix metallopeptidase 8)
- SHH (sonic hedgehog signaling molecule)
- VWF (von Willebrand factor)
- CXCL8 (C-X-C motif chemokine ligand 8)
- MUC5B (mucin 5B, oligomeric mucus/gel-forming)
- CD4 (CD4 molecule)
- TAPBP (TAP binding protein)
- PON1 (paraoxonase 1)
- CSTA (cystatin A)
- F5 (coagulation factor V)
- TNF (tumor necrosis factor)
- BRMS1 (BRMS1 transcriptional repressor and anoikis regulator)
- AGT (angiotensinogen)
- HPSE (heparanase)
- MIR29B1 (microRNA 29b-1)
- F2 (coagulation factor II, thrombin)
- ABCB1 (ATP binding cassette subfamily B member 1)
- CRP (C-reactive protein)
- MMP3 (matrix metallopeptidase 3)
- TP53 (tumor protein p53)
- CTSS (cathepsin S)
- HSD11B2 (hydroxysteroid 11-beta dehydrogenase 2)
- TGFB1 (transforming growth factor beta 1)
- CCND1 (cyclin D1)
- BDNF (brain derived neurotrophic factor)
- MT-TS1 (mitochondrially encoded tRNA serine 1 (UCN))
- MTHFR (methylenetetrahydrofolate reductase)
- IL2RA (interleukin 2 receptor subunit alpha)
- PAX8 (paired box 8)
- POPDC1 (popeye domain cAMP effector 1)
- ADRA2B (adrenoceptor alpha 2B)
- SFTPB (surfactant protein B)
- KIT (KIT proto-oncogene, receptor tyrosine kinase)
- DEFB1 (defensin beta 1)
- BPIFA1 (BPI fold containing family A member 1)
- TNFSF11 (TNF superfamily member 11)
- THBD (thrombomodulin)
- TP63 (tumor protein p63)
- EGFR (epidermal growth factor receptor)
- CD274 (CD274 molecule)
- LYVE1 (lymphatic vessel endothelial hyaluronan receptor 1)
- MYH6 (myosin heavy chain 6)
- MUC5AC (mucin 5AC, oligomeric mucus/gel-forming)
- TNNI1 (troponin I1, slow skeletal type)
- SCN5A (sodium voltage-gated channel alpha subunit 5)
- C3 (complement C3)
- NGF (nerve growth factor)
- TIMP1 (TIMP metallopeptidase inhibitor 1)
- SERPINC1 (serpin family C member 1)
- HMGB1 (high mobility group box 1)
- CFB (complement factor B)
- PROC (protein C, inactivator of coagulation factors Va and VIIIa)
